# Neurotensin receptors (NTSR)

Organism: Homo sapiens
Source: HGNC gene groups

Members (2):
- NTSR2 (neurotensin receptor 2)
- NTSR1 (neurotensin receptor 1)

Identifier: HGNC group 244
Parent terms: subgroup of Peptide receptors
